# glucan catabolic process

Organism: Arabidopsis thaliana
Source: Gene Ontology annotations
Aspect: biological process
Evidence codes: IBA biological aspect of ancestor

The chemical reactions and pathways resulting in the breakdown of glucans, polysaccharides consisting only of glucose residues.

Genes annotated directly: involved in, IBA (6):
- AT5G04885 (Glycosyl hydrolase family protein)
- AT3G47050 (Glycosyl hydrolase family protein)
- AT3G47040 (Glycosyl hydrolase family protein)
- AT3G47010 (Glycosyl hydrolase family protein)
- AT5G20950 (Glycosyl hydrolase family protein)
- AT3G62710 (Glycosyl hydrolase family protein)

Further genes annotated to more specific terms (35):
- ABI4 (Integrase-type DNA-binding superfamily protein)
- AMY3 (alpha-amylase-like 3)
- APG12B (Ubiquitin-like superfamily protein)
- AtATG18a (Transducin/WD40 repeat-like superfamily protein)
- ATG10 (autophagocytosis-associated family protein)
- ATG12A (Ubiquitin-like superfamily protein)
- ATG18B (autophagy 18 B-like protein)
- ATG18C (autophagy-like protein)
- ATG18D (autophagy 18 D-like protein)
- ATG2
- ATG3 (autophagy 3 (APG3))
- BAM1
- BAM2
- BAM4 (beta-amylase 4)
- BAM5 (beta-amylase 5)
- BAM6 (beta-amylase 6)
- BGLU42 (beta glucosidase 42)
- BMY3 (beta-amylase 3)
- CT-BMY (chloroplast beta-amylase)
- DBE1 (debranching enzyme 1)
- DPE1 (disproportionating enzyme)
- DPE2 (disproportionating enzyme 2)
- FBP (Inositol monophosphatase family protein)
- G18E (autophagy-related protein 18E)
- ISA1 (isoamylase 1)
- ISA3 (isoamylase 3)
- LDA (limit dextrinase)
- LSF1 (uncharacterized protein)
- LSF2 (dual specificity protein phosphatase (DsPTP1) family protein)
- PHS1
- PHS2 (alpha-glucan phosphorylase 2)
- PWD
- RCP1 (root cap 1 (RCP1))
- SEX1 (Pyruvate phosphate dikinase, PEP/pyruvate binding domain-containing protein)
- SEX4 (dual specificity protein phosphatase (DsPTP1) family protein)

Identifier: GO:0009251
Synonyms: glucan breakdown; glucan catabolism; glucan degradation
Parent terms: is a polysaccharide catabolic process; is a glucan metabolic process
Child terms with annotated genes: glycogen catabolic process (12); starch catabolic process (22); beta-glucan catabolic process (1)
